Structure: protoneuromast
Species: Danio rerio
Database: Alliance of Genome Resources curated wild-type expression
Description: A group of about 20 cells deposited by the migrating lateral line primordium. A few hours after deposition these cells mature to form the neuromast.
Identifier: ZFA:0005227
Parent terms: is a anatomical cluster; part of lateral line system
Aspect: zebrafish anatomy

Genes expressed here (7):
- cxcr4b (C-X-C motif chemokine receptor 4b): (Hatching:Long-pec, RNA in situ) PMID:11429283
- fgf10a (fibroblast growth factor 10a): (Pharyngula:Prim-25, in situ reporter) PMID:23583585
- trmu (tRNA 5-methylaminomethyl-2-thiouridylate methyltransferase): (Hatching:Pec-fin, RNA in situ) PMID:30137487; (Segmentation:26+ somites, RNA in situ) PMID:30137487; 1 more
- ackr3b (atypical chemokine receptor 3b): (Pharyngula:Prim-15, RNA in situ) PMID:17394634
- cdh2 (cadherin 2, type 1, N-cadherin (neuronal)): (Pharyngula:Prim-5, RNA in situ) PMID:20146251
- atoh1a (atonal bHLH transcription factor 1a): (Pharyngula:Prim-15, RNA in situ) PMID:23637337
- sephs3 (selenophosphate synthetase 3): (Hatching:Long-pec, RNA in situ) PMID:11429283
